Organism: Homo sapiens
Source: Enrichr library DisGeNET
Set type: genes associated with a disease
Resource: https://www.disgenet.org

Genes (56):
- HPSE (heparanase)
- TP53 (tumor protein p53)
- FGFR2 (fibroblast growth factor receptor 2)
- ITGA2 (integrin subunit alpha 2)
- ING5 (inhibitor of growth family member 5)
- SOX2 (SRY-box transcription factor 2)
- CD44 (CD44 molecule (IN blood group))
- TGFB2 (transforming growth factor beta 2)
- SDC2 (syndecan 2)
- AMBN (ameloblastin)
- FGF3 (fibroblast growth factor 3)
- PDGFA (platelet derived growth factor subunit A)
- ITGA5 (integrin subunit alpha 5)
- ITGA3 (integrin subunit alpha 3)
- DAG1 (dystroglycan 1)
- TNFSF11 (TNF superfamily member 11)
- MOGS (mannosyl-oligosaccharide glucosidase)
- PTCH1 (patched 1)
- NR0B1 (nuclear receptor subfamily 0 group B member 1)
- TNFSF10 (TNF superfamily member 10)
- NOTCH1 (notch receptor 1)
- BRAF (B-Raf proto-oncogene, serine/threonine kinase)
- ITGB1 (integrin subunit beta 1)
- CSF1 (colony stimulating factor 1)
- HSPG2 (heparan sulfate proteoglycan 2)
- SHH (sonic hedgehog signaling molecule)
- AMELX (amelogenin X-linked)
- TNFRSF1A (TNF receptor superfamily member 1A)
- EGFR (epidermal growth factor receptor)
- ISL1 (ISL LIM homeobox 1)
- CASP8 (caspase 8)
- VIM (vimentin)
- CTNNB1 (catenin beta 1)
- FGF7 (fibroblast growth factor 7)
- APC (APC regulator of Wnt signaling pathway)
- TERT (telomerase reverse transcriptase)
- FOS (Fos proto-oncogene, AP-1 transcription factor subunit)
- EWSR1 (EWS RNA binding protein 1)
- TNF (tumor necrosis factor)
- AKT1 (AKT serine/threonine kinase 1)
- PTHLH (parathyroid hormone like hormone)
- MTOR (mechanistic target of rapamycin kinase)
- GNAS (GNAS complex locus)
- IL6 (interleukin 6)
- FGF10 (fibroblast growth factor 10)
- DDR2 (discoidin domain receptor tyrosine kinase 2)
- ING1 (inhibitor of growth family member 1)
- TNFRSF10A (TNF receptor superfamily member 10a)
- SMO (smoothened, frizzled class receptor)
- RECK (reversion inducing cysteine rich protein with kazal motifs)
- MMP9 (matrix metallopeptidase 9)
- AMELY (amelogenin Y-linked)
- MMP2 (matrix metallopeptidase 2)
- CALB2 (calbindin 2)
- EGF (epidermal growth factor)
- TIMP2 (TIMP metallopeptidase inhibitor 2)

Set: Ameloblastoma
